Organism: Homo sapiens
Source: miEAA, GO Annotations indirect mature

microRNAs (59):
hsa-miR-642a-3p hsa-miR-18a-5p hsa-miR-519d-3p hsa-miR-1227-3p hsa-miR-526b-5p hsa-miR-128-3p hsa-miR-26a-5p hsa-miR-4751 hsa-miR-30b-5p hsa-miR-34a-5p hsa-miR-642b-3p hsa-miR-93-5p hsa-miR-186-5p hsa-miR-5004-3p hsa-miR-455-3p hsa-miR-192-5p hsa-miR-21-5p hsa-miR-4689 hsa-miR-30a-5p hsa-let-7a-3p hsa-miR-30c-5p hsa-miR-1224-5p hsa-miR-6730-3p hsa-miR-3667-5p hsa-miR-4726-3p
hsa-miR-30e-5p hsa-miR-1289 hsa-miR-3198 hsa-miR-346 hsa-miR-1197 hsa-miR-4309 hsa-miR-199b-5p hsa-miR-30d-5p hsa-miR-216a-3p hsa-miR-130b-3p hsa-miR-32-5p hsa-miR-320a-3p hsa-miR-558 hsa-miR-532-5p hsa-miR-20b-5p hsa-miR-3681-3p hsa-miR-6858-5p hsa-miR-331-3p hsa-miR-526b-3p hsa-miR-4320 hsa-miR-199a-5p hsa-miR-3658 hsa-miR-5004-5p hsa-miR-5702 hsa-miR-106b-5p
hsa-miR-20a-5p hsa-miR-3160-3p hsa-miR-4252 hsa-miR-17-5p hsa-miR-3915 hsa-miR-4487 hsa-miR-6516-5p hsa-miR-4294 hsa-miR-6499-3p

microRNA set: peptidyl-lysine trimethylation (GO:0018023)
